Cell type: Muscle cells, Embryoid body
Species: Homo sapiens
Database: singleCellBase
Subtypes: Muscle progenitors
Papers: Single-Cell RNA Sequencing of Human Embryonic Stem Cell Differentiation Delineates Adverse Effects of Nicotine on Embryonic Development
Tissue: Embryoid body

Markers, PMID 30827876 (2):
HAPLN1 S100A11

Markers, PMID 30827876 (42):
- SOX15 (SRY-box transcription factor 15)
- GATA3 (GATA binding protein 3)
- CXCL14 (C-X-C motif chemokine ligand 14)
- TMSB10 (thymosin beta 10)
- PRSS8 (serine protease 8)
- PERP (p53 apoptosis effector related to PMP22)
- FAM89A (family with sequence similarity 89 member A)
- STOM (stomatin)
- HAPLN1 (hyaluronan and proteoglycan link protein 1)
- CAST (calpastatin)
- ADAM28 (ADAM metallopeptidase domain 28)
- LY6E (lymphocyte antigen 6 family member E)
- DSC2 (desmocollin 2)
- HPGD (15-hydroxyprostaglandin dehydrogenase)
- SMAGP (small cell adhesion glycoprotein)
- DSP (desmoplakin)
- ANXA3 (annexin A3)
- CDH1 (cadherin 1)
- ANXA2 (annexin A2)
- PDLIM
- CLDN6 (claudin 6)
- S100A16 (S100 calcium binding protein A16)
- KRT18 (keratin 18)
- SHISA2 (shisa family member 2)
- MAFB (MAF bZIP transcription factor B)
- ERP27 (endoplasmic reticulum protein 27)
- TMEM54 (transmembrane protein 54)
- KRT19 (keratin 19)
- TPD52L1 (TPD52 like 1)
- S100A11 (S100 calcium binding protein A11)
- TAGLN2 (transgelin 2)
- RAB25 (RAB25, member RAS oncogene family)
- TFAP2A (transcription factor AP-2 alpha)
- CLDN4 (claudin 4)
- SAT1 (spermidine/spermine N1-acetyltransferase 1)
- ABRACL (ABRA C-terminal like)
- DLX5 (distal-less homeobox 5)
- STAP2 (signal transducing adaptor family member 2)
- GNAS (GNAS complex locus)
- SEMA3E (semaphorin 3E)
- KRT8 (keratin 8)
- CYP1B1 (cytochrome P450 family 1 subfamily B member 1)
